Organism: Homo sapiens
Source: Harmonizome dataset TISSUES Text-mining Tissue Protein Expression Evidence Scores
Set type: tissue
Association: protein-tissue associations from automated text-mining of biomedical literature
Measurement: association by text-mining

Genes (586):
APC, MUC2, CFTR, NOX1, CDX2, CA7, CXCL8, PTGS2, LGR5, TP53, CDX1, TJP1, TNF, CDH1, CALCOCO2, NOD2, OCLN, SLC16A1, KRAS, TLR4, PCNA, NOXA1, CLDN7, PPARG, NLRP6,
CLDN1, HNF4A, TLR5, MYD88, NRAS, SLC5A8, EGFR, NOXO1, HRAS, BCL10, SLC44A4, MS4A12, KCNQ1, STAT3, UBXN2A, AQP8, GAST, AKT1, CEACAM7, SRC, TFF3, CCND1, CASR, CASP3, KCNN4,
DCLK1, KCNE3, SLC26A3, NFKBIA, CEACAM6, DEFB4A, DEFB104B, KRT20, CEACAM1, AREG, ODC1, TGFB1, IL1B, MSH2, TFIP11, SI, TMEM69, MLH1, CD4, RPH3AL, FABP1, TLR2, RAG1, IER5L, DNAH3,
ARSB, KSR1, CHI3L1, NDST4, BAX, EPHB2, RNF111, NLRC4, OR1G1, IL10, PCDHGC3, LEP, HSD11B2, PCDHG@, TNFRSF1A, MUC13, RELA, CCL20, NR3C2, KCNMA1, PIGR, CAMP, JUN, ALPG, CDKN1A,
AXIN1, FUBP1, ALPL, ALPP, IL17C, RETNLB, VIP, SLC39A11, AFAP1L2, CD44, NOD1, MYLK, MUC1, CA1, ICAM1, RELB, NMT1, TJP2, SLC35B3, PTGER4, TNFSF10, DECR1, MIR192, CARD17P, MAPK12,
DNAH8, EID2B, HPSE, LGALS3, STK31, TPM1, IL6, A4GALT, CXCL1, FASLG, NTS, IL11RA, PYY, IL17F, CHST4, ESR2, CLDN4, ITGB1, FOS, MUC4, IGF1, ST8SIA2, IL1A, AXIN2, SOX9,
RAC3, DEFB104A, KLF4, RAC1, IKBKB, CTNNB1, CYP27B1, INS, RSPO2, MPO, MTOR, MAPK13, WNT9A, ATP2A3, TNFRSF1B, IL13, PRSS22, ITPRID2, CHPF2, GSTA1, MS4A8, PARP1, LGALS7, TRAPPC4, DVL1,
CXCL10, NUBP2, CD79A, RBFOX2, IER3, MOB1A, JAK2, DNTT, DNMT3B, RB1, HMOX1, ANO1, CCL2, PPARD, RHBDF1, CD55, GSTA3, MUC5B, GSTA4, GSTA2, KRT18, DIXDC1, SLC4A4, CATSPER3, HNRNPH2,
IL22, GUCY2C, CASP8, NPR1, TGFBR2, CDK4, BIRC5, CALM3, CALM2, NXN, CALM1, DUOX2, OLFM4, SIGLEC7, CDC23, HPGD, PHB1, ST6GAL1, CYLD, TOM1L1, KNG1, BRINP3, GBP1, MAPK14, BAG1,
CXCL5, CLDN3, VDR, SIGIRR, MIR346, PTGDS, RFC2, TFAP4, PLEKHA7, SMAD4, FUT3, CTNND1, NMT2, ST3GAL3, F2RL1, IL22RA2, FLAD1, DPP4, TAC1, MMP7, DEFB103A, ABCB1, PCDHGA10, TOLLIP, ADAMTSL3,
CDH17, CCDC80, SMAD3, FSCN1, TST, BCL2L1, ALPI, TICAM2, PTAFR, LRRC26, PRAMEF10, LCN2, CCR6, SLCO2A1, INPP1, BUB1B, HNMT, IFI35, CAT, SOCS3, SMAD2, SOD2, IFI6, FUT6, SAA1,
LY96, SAA2, MAPK8, DEFB103B, MIR145, IL17RE, ICAM3, DEFA5, IGFBP3, CD59, NEU2, MUC6, PTGS1, FOXO3, TLR9, GPR135, STRADB, MIR215, EREG, STX2, NRG4, IL10RA, MRPL12, ANXA10, IGF1R,
DSG2, MUC3A, GPR162, PIK3C3, MAPK4, TRIM33, CLCA1, NQO1, BCL9L, NTSR1, WNT3A, DSC2, TRPV6, NOS2, HCAR2, SOCS1, AQP3, PTPRJ, SSTR5, GUCA2A, TIRAP, MAP3K9, DAZAP1, HDAC9, RAB11A,
CSF2, TLR6, CDKN2A, ABI1, ILK, EPCAM, CCL28, TACR1, PRSS8, NOTCH1, HOPX, CCND2, ITGA1, PTGES, TLR1, TAF12, REG3A, CEP55, ATG16L1, FCGBP, LONP1, SPDEF, RBPMS, STX1A, CCL5,
SLC26A2, GLDN, TCIM, PMEPA1, EIF2S1, TGFBR1, DNMT1, BAK1, CEMIP, SLC26A6, KIFAP3, F2RL3, MYBL2, CYP26C1, PHLPP2, HSD17B2, PMS2, VAV2, IL2, ARVCF, PLIN2, LCTL, CSAG2, CSAG3, SESN1,
IL11, ZHX2, CSN1S1, DLEC1, API5, TRAC, YES1, CBS, MAGI2, MDM2, STX16, ITGB4, GPBAR1, ERBB3, ITGAE, MS4A3, SLCO4C1, IGF2, ERBB4, STIM1, MNX1, ENPP7, GSK3B, DUOX1, DSE,
HNRNPH1, RAB11B, BRD7, KCNG1, TRIB2, PRKCH, PRKDC, DNM2, ERBB2, SIRT6, LMO3, CLSPN, ZNF148, KRT7, STAT1, SCNN1G, POFUT1, HNRNPA1, ALDH4A1, RGCC, KLHL21, ELAVL1, KIFBP, ESR1, CHRM3,
CCKBR, TLR3, CXCL3, REG1B, CCL14, MECOM, CCK, KRT8, ACAT2, PVR, ID4, PHIP, GSTT2, MIR26B, CDKN1B, SLC9A3, PRKD2, PKP3, KLF10, GSTT2B, BIRC2, STK17B, PRG1, PTP4A1, GRPR,
NMBR, CHFR, NMB, GRP, PROM1, VWA5A, RABGAP1, GSTP1, ADAM19, STS, ARSA, GSTT4, GSTT1, GNAQ, PRKCB, ARSH, IL10RB, DCC, SETD1A, CHST7, GNGT1, RETREG1, KRTAP11-1, MACC1, NISCH,
CD209, FSCN3, FSCN2, CENPV, SLC5A2, MIR27B, TNFAIP2, KHK, SLC28A2, CCL23, PTK6, ADAM17, PSMD4, PRDX4, IL22RA1, ELANE, TNNT1, JUND, SIRT5, CCN4, HSD17B3, UGT1A1, ATR, TSC22D3, CKAP2,
HSD17B1P1, SLC29A2, LTBP4, UGT1A3, KLB, SLC35A2, TEK, CYP3A7, KIF3B, SCNN1D, CDC20, ADAM9, GSTM2, HPGDS, SELENOF, IFITM2, CHRDL1, UGT1A7, ITGA3, CYP4F3, VNN1, BCAR1, DOK1, UGT1A10, UGT1A5,
UGT1A8, GSTM1, TICAM1, UGT1A4, SON, FGF19, CASP7, GCNT2, HSF1, NFKBIB, IL4, UGT1A9, HGF, JUNB, ATOH1, H2AX, CYP4F2, RAB25, ACTR2, ITGA9, CBFA2T3, NNT, SDC1, BAMBI, SAG,
EDN3, PIK3CA, IL17A, SCP2, CD58, MIR137, ENPP3, BBS2, SHANK2, SPI1, LOX, CDK1, LIN28B, PI3, CFB, APLNR, AK6, PLA2G7, CXCR4, ANXA4, BDKRB1, PRODH, CASP5, TLR8, SLC12A1,
MYC, ADCY6, IL21, MSI1, SLC29A1, CAST, MYL12A, DBI, IFNG, MAP1LC3B, CCL13

Gene list: colonic epithelium
